chromoplast
Homo sapiens, Harmonizome dataset COMPARTMENTS Text-mining Protein Localization Evidence Scores

A plastid containing pigments other than chlorophyll, usually yellow and orange carotenoid pigments. (Gene Ontology, GO_0009509)

Set type: cellular component
Association: protein-cellular component associations from automated text-mining of biomedical literature
Measurement: association by text-mining

Genes (37):
GGPS1, DET1, KLHL27, CRPPA, MACF1, PMVK, RIDA, CHRD, MVD, TOMM5, UCHL3, HHAT, VARS1, DHRS2, MVK, OR10A4, DECR1, MYB, ALAD, CYCS, RPL22, FDFT1, RPIA, MTR, DDB1,
HSPD1, RAD21, ATP5PO, PCK2, PCK1, COL18A1, IDH1, YME1L1, CRYZ, SOD2, HSPA4, IDH2
